# methylmalonyl-CoA epimerase activity

Organism: Homo sapiens
Source: Gene Ontology annotations
Aspect: molecular function
Evidence codes: IBA biological aspect of ancestor; IDA direct assay; IEA electronic annotation; TAS traceable author statement

Catalysis of the reaction: (R)-methylmalonyl-CoA = (S)-methylmalonyl-CoA.

Genes annotated directly (1):
- MCEE (methylmalonyl-CoA epimerase): enables, IDA PMID:11481338; TAS; IEA; IBA

Identifier: GO:0004493
Parent terms: is a racemase and epimerase activity
